Organism: Homo sapiens
Source: Harmonizome dataset Pathway Commons Protein-Protein Interactions
Set type: interacting protein
Association: protein-protein associations from low-throughput or high-throughput protein-protein interaction data
Measurement: association by data aggregation

Genes (347):
RUVBL1, PIP, NEXN, ATP1A1, RPS8, GPA33, SPTBN1, PSMD11, RPS25, SDCBP, SLC2A3, RPS3A, TPM1, CFL2, PLS3, VAV2, SOS1, MYL12A, H4C6, DISC1, EIF4A3, RPS18, SLC1A5, MYO3B, EGFR,
NEURL4, PLEKHA7, RPS3, ITGA2, RPL26, NUP153, UBB, SAFB2, TUBB3, SPECC1, TUBA1B, AP2S1, CD9, VAPA, ANXA2, AP1B1, RAB6A, CLTA, PHLDA3, TOMM70, RPS20, DDX6, EZR, PRMT5, PCMT1,
ARPC4, ZNF770, HSPB1, CUL1, MYO1C, PPP1CB, TUBB, RPS28, RAC1, PLCB3, EIF3M, HSPA8, MOGS, ARPC3, CBLB, RAB5C, ADD1, ATP1B3, EEF1G, DYNLL1, TAOK2, FBXO25, ACTC1, NEK6, ATP6AP2,
MPRIP, RPL18A, S100A6, RAD17, SMARCA5, GRB2, RPS23, MSN, MYO1B, USP20, IGF2BP2, BPNT1, CD59, ARHGEF10L, PDCD6, APBA2, GSTP1, DNM2, ILF3, IPO7, KRAS, RAI14, ATAD3B, DTYMK, PRKDC,
HSPA5, RAC2, RPL35A, RFC4, RPS16, RPL4, RHOB, SLC25A3, ACTR2, RPL18, PSMD7, DDX5, RAB14, PPP3CA, MIF, RFC3, RPS15A, CST4, RPS26, BCLAF1, GRWD1, DNAJA2, SERPINH1, LUZP1, MAP3K3,
RPL24, DLST, FCHO2, PITPNB, ENO1, CAPZB, CDC42, MATR3, GSTM1, WASHC4, N4BP3, AP2M1, ACTN1, RPS5, ACTG1, PPP6R3, CTTN, AP2A2, ANXA1, CCM2L, RPL27A, RPL3, LMNA, CTNNA1, H2BC9,
MYO6, SSBP1, CLTC, SLC25A4, PPP1R12A, PTGES2, MYH14, ITGA6, SPECC1L, MYO18A, ARPC1A, RPS11, SLC7A1, ACTG2, UACA, HNRNPA1, DAPK3, DDX39B, DHX9, HNRNPH1, TOMM34, MUC13, GPT2, ITGB1, HNRNPU,
SLC25A11, ATP5F1A, SNRPD2, CAND1, TPM2, EEF1A1, CALM1, PTTG1IP, MCAM, MYH10, RPS14, DSTN, TUFM, ECI2, HERC2, RBBP7, LRRC59, ABLIM1, ACADM, SRSF10, EIF3C, NUCLEOLIN, MYL6B, TUBB4B, HNF4A,
MYH9, ANXA6, RAB7A, RAB12, KRT17, RPL23, HSPA1L, ITGB5, CFL1, HTRA1, CAMK2G, PLK1, HNRNPF, CAMK2D, ITGA3, ARPC5, RDX, GSN, RAB15, RPL21, RPS13, EIF3E, RPL36, LUC7L2, FSCN1,
UCHL3, TMOD3, EIF4A1, RRAS, LIMA1, PRDX1, RPL10, RPL30, PTPN11, DLD, CD44, RUVBL2, RSU1, SCIN, PDCD10, CBR1, UGDH, CORO1C, IMPDH2, EEF2, RFC2, IQGAP1, SYTL4, PSMD12, HSP90AB1,
IWS1, UBQLN2, KRT8, EPPK1, RCC2, CORO1B, TUBA4A, SHC1, SPTAN1, TFRC, RPL23A, FLNC, VAV3, PKM, SUN2, MAPRE1, HADHB, ITPR3, EPCAM, H3C2, CSTA, NPM1, PHGDH, AKT1, GET3,
DST, WDR1, EPB41L1, XRCC6, PHACTR4, RPL12, MYL6, ABLIM3, MAP7D1, SRP9, ARPC2, AP2B1, RPL31, LPCAT2, DBN1, CD63, RGPD6, CNN1, NONO, PTBP1, ATAD3A, CDCP1, RAB1A, FLNB, THRAP3,
RPL7, SYNPO, ACTN4, PPP1R9B, FECH, LAMP1, FLII, ITGAV, SRP14, PPIA, SLC2A1, POLDIP3, RPL27, PSMD6, LMO7, PAWR, COBLL1, FLNA, HNRNPA2B1, SYNGR2, RPS9, SHMT2, KRT18, SVIL, GSTM3,
VAPB, HNRNPH2, EHD1, AP2A1, RPLP2, HNRNPK, RACGAP1, LRRFIP2, PLEC, ITGB4, PDLIM7, DUT, GMFB, AGR2, H2AC19, HSPD1, HLA-A, ACTR3, PABPC1, SMU1, SLC2A14, KRT7

Gene list: MYO1A
myosin IA. This gene encodes a member of the myosin superfamily. The protein represents an unconventional myosin; it should not be confused with the conventional skeletal muscle myosin-1 (MYH1). Unconventional myosins contain the basic domains characteristic of conventional myosins and are further distinguished from class members by their tail domains. They function as actin-based molecular motors. Mutations in this gene have been associated with autosomal dominant deafness. Alternatively spliced variants have been found for this gene. [provided by RefSeq, Dec 2011] (NCBI Entrez Gene Database, 4640)
Link: http://www.ncbi.nlm.nih.gov/gene/4640
